negative regulation of mitochondrial calcium ion concentration
Mus musculus, Gene Ontology annotations

Any process that decreases the concentration of calcium ions in mitochondria.

Identifier: GO:0051562
Synonyms: mitochondrial calcium ion concentration reduction; reduction of calcium ion concentration in mitochondria; reduction of calcium ion concentration in mitochondrion; reduction of mitochondrial calcium ion concentration
Parent terms: is a mitochondrial calcium ion homeostasis
Aspect: biological process
Evidence codes: IBA biological aspect of ancestor; IEA electronic annotation; ISO sequence orthology; ISS sequence or structural similarity

Genes annotated directly (6):
- Fate1 (fetal and adult testis expressed 1): involved in, IBA; ISO
- Letm1 (leucine zipper-EF-hand containing transmembrane protein 1): involved in, ISS; IEA; ISO
- Micu2 (mitochondrial calcium uptake 2): involved in, ISS; IEA; ISO
- Nol3 (nucleolar protein 3 (apoptosis repressor with CARD domain)): involved in, ISO
- Prkce (protein kinase C, epsilon): involved in, ISO
- Slc25a27 (solute carrier family 25, member 27): involved in, ISO; IEA
